UBE2D4 (Homo sapiens): relations recorded in curated interaction databases

UBE2D4 interacts with ALCAM (BioGRID) [PMID 33961781]; ALDH1A2 (IntAct) [PMID 19549727]; AMFR (IntAct/BioGRID) [PMID 19549727, 19690564]; APEX1 (BioGRID) [PMID 28986522]; ARIH2 (IntAct/BioGRID) [PMID 19549727]; ARK2C (IntAct/BioGRID) [PMID 19690564]; BFAR (IntAct/BioGRID) [PMID 19549727]; BIRC8 (IntAct/BioGRID) [PMID 19549727]; CADPS2 (IntAct/BioGRID) [PMID 19690564]; CARM1 (IntAct) [PMID 19549727]; CHFR (IntAct/BioGRID) [PMID 19549727]; CNOT4 (IntAct/BioGRID) [PMID 19690564]; DAZAP2 (IntAct/BioGRID) [PMID 25416956]; DTX1 (IntAct/BioGRID) [PMID 19690564]; DTX2 (IntAct/BioGRID/HPRD) [PMID 16189514, 19549727, 25416956, 31515488, 32296183]; DTX3 (IntAct/BioGRID) [PMID 19549727, 32296183]; DTX3L (IntAct/BioGRID) [PMID 19549727]; DZIP3 (IntAct/BioGRID) [PMID 19549727]; GNB2 (IntAct) [PMID 32814053]; HECTD1 (BioGRID) [PMID 33961781]; HTT (IntAct) [PMID 32814053]; IKBKG (IntAct/BioGRID) [PMID 32296183]; INCA1 (IntAct/BioGRID) [PMID 25416956]; ITCH (BioGRID) [PMID 30017913]; LNX1 (IntAct/BioGRID) [PMID 32296183].
UBE2D4 interacts with LRSAM1 (IntAct/BioGRID) [PMID 19549727]; MAGEA11 (IntAct/BioGRID/HPRD) [PMID 16189514]; MAP3K1 (IntAct/BioGRID) [PMID 19690564]; MARCHF3 (IntAct/BioGRID) [PMID 19549727]; MCM2 (BioGRID) [PMID 25963833]; MDM2 (BioGRID) [PMID 30017913]; MGRN1 (IntAct/BioGRID) [PMID 19549727]; MIB1 (IntAct/BioGRID) [PMID 19690564]; MID1 (IntAct/BioGRID) [PMID 19549727, 21143188, 32296183]; MID2 (IntAct/BioGRID) [PMID 19690564, 21143188, 21516116, 25416956, 31515488, 32296183]; MKRN1 (IntAct/BioGRID) [PMID 32296183]; MKRN2 (IntAct/BioGRID) [PMID 25416956, 32296183]; MKRN3 (IntAct/BioGRID) [PMID 19549727]; MUL1 (IntAct/BioGRID) [PMID 19690564, 28763789]; MYBL2 (IntAct/BioGRID) [PMID 21988832]; MYLIP (BioGRID) [PMID 21685362]; OTUB1 (IntAct/BioGRID) [PMID 25416956, 31515488, 32296183, 33961781]; PHF7 (IntAct/BioGRID) [PMID 25416956]; PJA2 (IntAct/BioGRID) [PMID 19690564]; POLR2E (IntAct/BioGRID) [PMID 32296183]; PRKN (BioGRID) [PMID 24647965, 35256949]; RBCK1 (IntAct/BioGRID) [PMID 19549727]; RBX1 (BioGRID) [PMID 34195792]; RCHY1 (IntAct/BioGRID) [PMID 19549727]; REL (IntAct/BioGRID) [PMID 32296183].
UBE2D4 interacts with RFWD3 (IntAct/BioGRID) [PMID 19549727, 19690564]; RING1 (IntAct/BioGRID) [PMID 19549727, 32296183]; RLIM (IntAct/BioGRID) [PMID 19549727]; RMND5B (IntAct/BioGRID) [PMID 19690564]; RNF10 (IntAct/BioGRID) [PMID 19549727, 33961781]; RNF103 (IntAct/BioGRID) [PMID 19690564]; RNF11 (BIND/IntAct/BioGRID/HPRD) [PMID 15231748, 19549727, 19690564, 21516116, 31515488, 32296183]; RNF111 (IntAct/BioGRID) [PMID 19549727, 19690564]; RNF114 (IntAct/BioGRID) [PMID 19549727]; RNF115 (IntAct/BioGRID) [PMID 19690564, 25416956, 31515488, 32296183]; RNF125 (IntAct/BioGRID) [PMID 19549727]; RNF126 (IntAct/BioGRID/HPRD) [PMID 16189514, 19549727, 32296183]; RNF13 (IntAct/BioGRID) [PMID 19690564]; RNF130 (IntAct/BioGRID) [PMID 19690564]; RNF138 (IntAct/BioGRID) [PMID 19549727]; RNF14 (IntAct/BioGRID) [PMID 19549727, 25416956, 31515488]; RNF150 (IntAct/BioGRID) [PMID 19690564]; RNF166 (IntAct/BioGRID) [PMID 19549727, 32296183]; RNF167 (IntAct/BioGRID) [PMID 19690564, 33650289]; RNF181 (IntAct/BioGRID) [PMID 19690564, 32296183]; RNF185 (IntAct/BioGRID) [PMID 19549727, 32296183]; RNF2 (IntAct/BioGRID) [PMID 19549727, 32296183]; RNF216 (BioGRID) [PMID 31087003]; RNF25 (IntAct/BioGRID) [PMID 19549727, 19690564, 28514442, 33961781]; RNF26 (IntAct/BioGRID) [PMID 19549727].
UBE2D4 interacts with RNF31 (BioGRID) [PMID 30017913]; RNF38 (IntAct/BioGRID) [PMID 19549727]; RNF4 (IntAct/BioGRID) [PMID 19549727, 19690564, 23560854]; RNF43 (IntAct/BioGRID) [PMID 19690564]; RNF5 (IntAct/BioGRID) [PMID 19549727, 25416956, 32296183]; RNF7 (IntAct/BioGRID) [PMID 19549727]; SIAH1 (IntAct/BioGRID) [PMID 19690564]; SNURF (IntAct) [PMID 19690564]; STUB1 (BioGRID) [PMID 28757353]; TOPORS (IntAct/BioGRID) [PMID 19690564]; TRAF6 (IntAct/BioGRID) [PMID 19549727]; TRAF7 (IntAct/BioGRID) [PMID 19549727]; TRIM10 (BioGRID) [PMID 21143188]; TRIM17 (IntAct/BioGRID) [PMID 19549727]; TRIM2 (IntAct/BioGRID) [PMID 19549727, 36481767]; TRIM23 (BioGRID) [PMID 28681414]; TRIM25 (IntAct/BioGRID) [PMID 19549727]; TRIM27 (IntAct/BioGRID) [PMID 19549727, 21143188]; TRIM3 (BioGRID) [PMID 21143188, 36481767]; TRIM31 (IntAct/BioGRID) [PMID 19549727]; TRIM35 (IntAct/BioGRID) [PMID 19549727]; TRIM38 (BioGRID) [PMID 21143188]; TRIM39 (IntAct/BioGRID/HPRD) [PMID 16189514, 19549727, 25416956, 32296183]; TRIM43 (IntAct/BioGRID) [PMID 19549727]; TRIM45 (BioGRID) [PMID 21143188].
UBE2D4 interacts with TRIM5 (IntAct/BioGRID) [PMID 19549727]; TRIM50 (IntAct/BioGRID) [PMID 21143188, 32296183]; TRIM54 (IntAct/BioGRID) [PMID 32296183]; TRIM62 (IntAct/BioGRID) [PMID 32296183]; TRIM8 (IntAct/BioGRID) [PMID 19549727, 32296183]; TRIP12 (BioGRID) [PMID 33961781]; UBA1 (BioGRID) [PMID 25527291, 27425610, 30097011, 36563856]; UBAC1 (BioGRID) [PMID 33961781]; UBB (BioGRID) [PMID 33961781]; UBC (BioGRID) [PMID 27182664, 30884854]; UBE2D3 (BioGRID) [PMID 33961781]; UBE4A (IntAct/BioGRID) [PMID 19690564]; UBOX5 (IntAct/BioGRID) [PMID 19549727]; UBTD1 (IntAct/BioGRID) [PMID 19549727, 24211586, 32296183]; UBTD2 (IntAct/BioGRID) [PMID 32296183]; UFL1 (IntAct) [PMID 19690564]; UFM1 (BioGRID) [PMID 19690564]; UHRF2 (IntAct/BioGRID) [PMID 19690564]; URGCP (BioGRID) [PMID 33961781]; UVSSA (BioGRID) [PMID 29323787]; WWP2 (BioGRID) [PMID 35331737]; XIAP (IntAct/BioGRID) [PMID 19549727]; ZNFX1 (IntAct) [PMID 19549727]; ZNRF1 (IntAct/BioGRID) [PMID 19549727, 19690564, 32296183]; ZNRF2 (BioGRID) [PMID 19690564].
UBE2D4 interacts with ZNRF4 (IntAct/BioGRID) [PMID 19690564].